# t52-hippocampus_female_4w

Organism: Rattus norvegicus (genes given as human orthologs)
Source: Harmonizome dataset MoTrPAC Rat Endurance Exercise Training
Set type: tissue sample
Association: gene-tissue sample association by differential expression of gene across tissue samples
Measurement: gene expression by RNA-seq

rat tissue sample identified by [tissue]_[sex]_[age in weeks] (Molecular Transducers of Physical Activity Consortium)

High expression (127):
IRX2 GPR151 TCF7L2 ADRA2B MAB21L2 ILDR1 SHOX2 DCT CBLN2 PI15 CXCL10 LPAR2 SGCD PLA2R1 TBX10 KRT23 MFAP5 PLCB4 PAWR ECRG4 EHHADH RADX IRX5 SYNPO2 IQCC
MYOC FBXL8 SCN7A STXBP2 FIGN VWA7 TMEM98 PRKCD LRRC8E TMEM82 RAB20 ADAM33 SLC44A4 DKK2 SPATA21 POF1B BACE2 WNT9B PMFBP1 HCN4 BST2 NGFR TUBA1C IFIT2 NBAS
GABRE BICC1 PAX8 AS3MT KLHL30 FGF1 MLF2 IL2RB SIGLEC8 HCAR1 CPVL HS3ST6 CHRM2 ADA GPR153 ARHGAP24 SNCG PATJ SLC6A12 PSME1 SYT9 KLC3 TTLL10 NPNT THBS4
NOX4 GCKR MBOAT1 ZMYND12 SIK1 BAIAP3 SP110 GABRR1 IFI44L NEDD1 KCNMB1 CCDC61 P2RY1 FBXO5 FAM167B NFKBIZ NFKB1 TMEM179B ELF4 SACK1F RSAD2 CNN1 CD300E INSRR PCTP
PTGES3L ECM1 ZBTB42 NYNRIN S100A11 PLBD1 PLD6 FOXS1 ELMO3 TLR8 TIMELESS PHLDB3 MRGPRF COG5 GUSB SLC18A1 RNF213 ESYT1 TRAF3IP2 EVA1B PLSCR3 PKHD1L1 CWF19L2 ARPC1B TMPRSS9
ZFHX3 CASZ1

Low expression (45):
- GATA5 (GATA binding protein 5)
- LLPH (LLP homolog, long-term synaptic facilitation factor)
- ZC3H12D (zinc finger CCCH-type containing 12D)
- ARTN (artemin)
- SMOC2 (SPARC related modular calcium binding 2)
- CENPT (centromere protein T)
- CATSPERE (catsper channel auxiliary subunit epsilon)
- TBX6 (T-box transcription factor 6)
- NAGS (N-acetylglutamate synthase)
- GEMIN2 (gem nuclear organelle associated protein 2)
- PITPNM2 (phosphatidylinositol transfer protein membrane associated 2)
- TGM7 (transglutaminase 7)
- ESCO2 (establishment of sister chromatid cohesion N-acetyltransferase 2)
- BCL2L12 (BCL2 like 12)
- NMT1 (N-myristoyltransferase 1)
- IL20RB (interleukin 20 receptor subunit beta)
- BICRA (BRD4 interacting chromatin remodeling complex associated protein)
- BAZ1B (bromodomain adjacent to zinc finger domain 1B)
- TBC1D5 (TBC1 domain family member 5)
- RUFY1 (RUN and FYVE domain containing 1)
- PRR14 (proline rich 14)
- SSRP1 (structure specific recognition protein 1)
- BMX (BMX non-receptor tyrosine kinase)
- CAMTA2 (calmodulin binding transcription activator 2)
- MALT1 (MALT1 paracaspase)
- IGFLR1 (IGF like family receptor 1)
- ASB14 (ankyrin repeat and SOCS box containing 14)
- RWDD1 (RWD domain containing 1)
- SVEP1 (sushi, von Willebrand factor type A, EGF and pentraxin domain containing 1)
- AP5Z1 (adaptor related protein complex 5 subunit zeta 1)
- DRAM1 (DNA damage regulated autophagy modulator 1)
- SMAD3 (SMAD family member 3)
- CORIN (corin, serine peptidase)
- ELK1 (ETS transcription factor ELK1)
- RREB1 (ras responsive element binding protein 1)
- KRR1 (KRR1 small subunit processome component)
- MEF2D (myocyte enhancer factor 2D)
- ASPN (asporin)
- SMARCD2 (SWI/SNF related BAF chromatin remodeling complex subunit D2)
- TLE1 (TLE family member 1, transcriptional corepressor)
- UTP14A (UTP14A small subunit processome component)
- MTMR12 (myotubularin related protein 12)
- SERPINF2 (serpin family F member 2)
- CCAR1 (cell division cycle and apoptosis regulator 1)
- RASGRP4 (RAS guanyl releasing protein 4)
